Gene set: GOBP_GOLGI_VESICLE_TRANSPORT
Species: Homo sapiens
Database: MSigDB 2026.2.Hs, GO biological process
Description: Golgi vesicle transport
Exact source: GO:0048193

Members (317):
ACBD3, ACSL3, ALDH7A1, AMN, ANK1, ANK3, ANKFY1, ANXA13, AP1AR, AP1G1, AP1M1, AP1M2, AP2A1, AP2M1, AP3D1, AP3M1, AP3M2, AP3S1, AP3S2, AP4M1, ARCN1, ARF1, ARF3, ARF4, ARF5,
ARFGAP2, ARFGAP3, ARFGEF2, ARFRP1, ARL3, ARL8B, ATP2C1, ATP9A, ATP9B, BBS1, BBS2, BET1, BET1L, BICD2, BLTP3B, BLZF1, BNIP1, CCDC22, CCDC91, CCDC93, CD81, CEP19, CIDEB, CLN3, CNIH4,
CNST, COG1, COG2, COG3, COG4, COG5, COG6, COG7, COG8, COMMD1, COPA, COPB1, COPB2, COPE, COPG1, COPG2, COPZ1, COPZ2, CORO7, CREB3L2, CRYZL2P-SEC16B, CSK, CSNK1D, CTAGE1, CTAGE15,
CTAGE4, CTAGE6, CTAGE8, CTAGE9, CUL3, CUX1, CYTH3, DNM2, DOP1A, DOP1B, EHD3, EPS15, ERGIC1, ERGIC2, ERGIC3, ERP29, EXOC1, EXOC2, EXOC4, EXOC5, EXOC6, EXOC6B, EXOC8, GABARAPL2, GAK,
GAS1, GBF1, GCC2, GGA1, GGA2, GGA3, GLTP, GOLGA2, GOLGA4, GOLGA5, GOLGA7, GOLPH3, GOLPH3L, GOLT1A, GOLT1B, GOPC, GOSR1, GOSR2, HTT, HYOU1, IER3IP1, IGF2R, INSIG1, KDELR1, KDELR2,
KDELR3, KIF13A, KIF16B, KIF1C, KLHL12, KLHL20, KRT18, LAMP1, LAPTM5, LLGL1, LLGL2, LMAN1, LMAN1L, LMAN2, LMAN2L, LRRK2, LYPLA1, LYPLAL1, M6PR, MACF1, MAPK15, MCFD2, MIA2, MIA3, MON2,
MPPE1, MYO18A, MYO1B, MYO5A, NAPA, NAPG, NBAS, NKD2, NRBP1, NSF, OPTN, OSBPL5, PDCD6, PEF1, PGAP1, PHAF1, PITPNB, PKDCC, PLPP3, PPP6C, PREB, PREPL, PRKCI, PRKD1, PSMD14,
RAB10, RAB11A, RAB11FIP3, RAB13, RAB14, RAB1A, RAB1B, RAB1C, RAB26, RAB2A, RAB31, RAB33B, RAB34, RAB3IP, RAB41, RAB43, RAB4B, RAB6A, RAB6B, RAB6C, RAB6D, RAB7B, RAB8A, RABEP1, RABGGTA,
RABIF, RACK1, RANGRF, RBSN, RER1, RINT1, RNF139, RP2, RSC1A1, RUFY1, SAR1A, SAR1B, SCAMP1, SCAMP2, SCAMP3, SCAP, SCFD1, SCYL1, SEC13, SEC16A, SEC16B, SEC22A, SEC22B, SEC22C, SEC23A,
SEC23B, SEC23IP, SEC24A, SEC24B, SEC24C, SEC24D, SEC31A, SEC31B, SGSM2, SHISA5, SNX1, SNX12, SNX3, SNX8, SORCS1, SORL1, SORT1, SPAST, SPIRE1, SPIRE2, SPTBN1, STEAP2, STEEP1, STX10, STX17,
STX18, STX5, STX6, STXBP5, STXBP5L, SURF4, SYS1, TAPBP, TBC1D14, TBC1D20, TEX261, TFG, TM9SF4, TMED1, TMED10, TMED2, TMED3, TMED4, TMED5, TMED6, TMED7, TMED9, TMEM115, TMF1, TRAPPC1,
TRAPPC10, TRAPPC11, TRAPPC12, TRAPPC13, TRAPPC2, TRAPPC2B, TRAPPC2L, TRAPPC3, TRAPPC3L, TRAPPC4, TRAPPC5, TRAPPC6A, TRAPPC6B, TRAPPC8, TRAPPC9, TRIP11, USE1, USO1, UVRAG, VAMP2, VAMP4, VAMP5, VAMP7, VAPA, VAPB,
VCP, VPS13A, VPS13C, VPS35L, VPS41, VPS51, VTI1A, VTI1B, WHAMM, YIF1A, YIF1B, YIPF4, YIPF5, YIPF6, YIPF7, YKT6, ZW10
